endoplasmic reticulum N-glycan trimming
Saccharomyces cerevisiae S288C, Gene Ontology annotations

The trimming, in the ER, of the protein newly attached N-glycan by glucosidases and mannosidases to produce high mannose-type N-glycans.

Identifier: GO:0140277
Synonyms: ER N-glycan trimming
Parent terms: is a N-glycan processing
Aspect: biological process
Evidence codes: IMP mutant phenotype

Genes annotated directly (1):
- CWH41 (mannosyl-oligosaccharide glucosidase): involved in, IMP PMID:9363442
